Organism: Homo sapiens
Source: Harmonizome dataset GAD Gene-Disease Associations
Set type: disease
Association: gene-disease associations curated from genetic association studies
Measurement: genetic association by data aggregation from genome-wide association and other genetic association studies

Genes (9):
- ACE (angiotensin I converting enzyme)
- CFTR (CF transmembrane conductance regulator)
- DEFB1 (defensin beta 1)
- EPHX1 (epoxide hydrolase 1)
- GC (GC vitamin D binding protein)
- SERPINA1 (serpin family A member 1)
- SERPINA3 (serpin family A member 3)
- TNF (tumor necrosis factor)
- VEGFA (vascular endothelial growth factor A)

Set: copd
A group of disorders affecting the bronchi and the lung parenchyma. It is characterized by chronic and irreversible obstruction of the airflow. It includes chronic bronchitis and pulmonary emphysema.. A disease of chronic diffuse irreversible airflow obstruction. Subcategories of COPD include CHRONIC BRONCHITIS and PULMONARY EMPHYSEMA.|A chronic and progressive lung disorder characterized by the loss of elasticity of the bronchial tree and the air sacs, destruction of the air sacs wall, thickening of the bronchial wall, and mucous accumulation in the bronchial tree. The pathologic changes result in the disruption of the air flow in the bronchial airways. Signs and symptoms include shortness of breath, wheezing, productive cough, and chest tightness. The two main types of chronic obstructive pulmonary disease are chronic obstructive bronchitis and emphysema. (Experimental Factor Ontology, EFO_0000341)
